GO term: intermediate-density lipoprotein particle clearance
Species: Bos taurus
Database: Gene Ontology annotations
Description: The process in which a intermediate-density lipoprotein particle is removed from the blood via receptor-mediated endocytosis and its constituent parts degraded.
Identifier: GO:0071831
Synonyms: IDL clearance
Parent terms: is a triglyceride-rich lipoprotein particle clearance
Aspect: biological process
Evidence codes: IEA electronic annotation; ISS sequence or structural similarity

Genes annotated directly (1):
- APOE (apolipoprotein E): involved in, IEA; ISS
